Organism: Homo sapiens
Source: Enrichr library HuBMAP ASCTplusB augmented 2022
Set type: marker genes of a cell type
Resource: https://hubmapconsortium.github.io/ccf-asct-reporter/

Genes (103):
ACAP2, ACTN1, AEBP2, AFAP1, AMOTL1, ANKRD42, AOPEP, ARHGAP10, ARHGAP29, ARHGEF12, ASXL2, ATP8B1, ATR, CAV2, CLIP1, COBLL1, COL12A1, COL4A2, COL5A2, CRIM1, DBT, DLG1, DNAJC16, DNAJC21, ENAH,
ETFDH, EVI5, EXT1, EXT2, FBN1, FBXL4, FN1, FNIP1, FSTL1, FZD4, GCC2, GLT8D2, GRAMD2B, GULP1, HIVEP1, IPO8, ITGA1, KANK1, KIAA1671, KIF13A, KIF7, KRIT1, LAMB1, LAMC1, LONP2,
LTBP1, LUZP1, MIER1, MON2, MRTFB, MSANTD3, MYLK, MYO1B, MYO9A, NCKAP1, NDUFS1, NFAT5, NOSTRIN, OTUD7B, PARVA, PHACTR2, PHLDB2, PIK3C3, PLK2, PLS3, PPFIBP1, PRKD1, PRSS12, PTGFRN, PTPN11,
PTPN21, RAB3GAP1, RAD50, RND3, ROCK2, SAR1B, SEPTIN11, SGMS2, SLC12A2, SLC24A1, SLFN5, SLK, SLMAP, SNTB2, STX17, SVIL, TBC1D1, TEAD1, TGFBR3, TJP1, TLK1, TMEM135, TRAF3IP2, TRIM45, USP25,
VPS13A, VPS13D, ZNF106

Gene set: Exc L2-3 RORB CCDC68 - Brain
